# OipA Signaling in Helicobacter Pylori Infection

Organism: Homo sapiens
Source: Enrichr library Elsevier Pathway Collection
Set type: genes taking part in a curated pathway
Resource: http://www.transgene.ru/disease-pathways/

Genes (34):
- AKT1 (AKT serine/threonine kinase 1)
- CDH1 (cadherin 1)
- CREB1 (cAMP responsive element binding protein 1)
- CTNNB1 (catenin beta 1)
- CXCL8 (C-X-C motif chemokine ligand 8)
- EGFR (epidermal growth factor receptor)
- FOS (Fos proto-oncogene, AP-1 transcription factor subunit)
- HTRA1 (HtrA serine peptidase 1)
- IKBKB (inhibitor of nuclear factor kappa B kinase subunit beta)
- IRF1 (interferon regulatory factor 1)
- ITPR1 (inositol 1,4,5-trisphosphate receptor type 1)
- JUN (Jun proto-oncogene, AP-1 transcription factor subunit)
- MAP2K1 (mitogen-activated protein kinase kinase 1)
- MAP2K2 (mitogen-activated protein kinase kinase 2)
- MAP2K4 (mitogen-activated protein kinase kinase 4)
- MAP2K7 (mitogen-activated protein kinase kinase 7)
- MAP3K1 (mitogen-activated protein kinase kinase kinase 1)
- MAPK1 (mitogen-activated protein kinase 1)
- MAPK10 (mitogen-activated protein kinase 10)
- MAPK14 (mitogen-activated protein kinase 14)
- MAPK3 (mitogen-activated protein kinase 3)
- MAPK8 (mitogen-activated protein kinase 8)
- MAPK9 (mitogen-activated protein kinase 9)
- NCK1 (NCK adaptor protein 1)
- NFKBIA (NFKB inhibitor alpha)
- OIPA
- PAK1 (p21 (RAC1) activated kinase 1)
- PDPK1 (3-phosphoinositide dependent protein kinase 1)
- PLCG1 (phospholipase C gamma 1)
- PTK2 (protein tyrosine kinase 2)
- RAF1 (Raf-1 proto-oncogene, serine/threonine kinase)
- SHC1 (SHC adaptor protein 1)
- SRC (SRC proto-oncogene, non-receptor tyrosine kinase)
- STAT1 (signal transducer and activator of transcription 1)
